intrinsic component of nuclear inner membrane
Homo sapiens, Harmonizome dataset GO Cellular Component Annotations 2015

The component of the nuclear inner membrane consisting of gene products and protein complexes that have some covalently attached part (e.g. peptide sequence or GPI anchor), which spans or is embedded in one or both leaflets of the membrane. (Gene Ontology, GO_0031229)

Link: http://amigo.geneontology.org/amigo/term/GO:0031229
Set type: cellular component

Genes (13):
LBR, LEMD2, LEMD3, P2RX1, P2RX2, P2RX3, P2RX4, P2RX5, P2RX6, P2RX7, SUN1, SUN2, TMEM43
